# PMC7672319-mmc4.xlsx-ApoptosisMSigDB62 ORdeath-GO INTRINSIC APOPTOTIC SIGNALING PATHWAY BY P53 CLASS MEDIATOR TP53

Organism: Homo sapiens
Source: Enrichr library Rummagene transcription factors
Set type: gene sets mined from supplementary tables of open-access papers
Resource: https://rummagene.com/

Genes (53):
- AEN (apoptosis enhancing nuclease)
- BAG6 (BAG cochaperone 6)
- BAX (BCL2 associated X, apoptosis regulator)
- BCL3 (BCL3 transcription coactivator)
- BOK (BCL2 family apoptosis regulator BOK)
- BRCA2 (BRCA2 DNA repair associated)
- CDIP1 (cell death inducing p53 target 1)
- CDKN1A (cyclin dependent kinase inhibitor 1A)
- DDIT4 (DNA damage inducible transcript 4)
- DDX5 (DEAD-box helicase 5)
- DYRK2 (dual specificity tyrosine phosphorylation regulated kinase 2)
- E2F1 (E2F transcription factor 1)
- E2F2 (E2F transcription factor 2)
- EDA2R (ectodysplasin A2 receptor)
- EP300 (EP300 lysine acetyltransferase)
- FHIT (fragile histidine triad diadenosine triphosphatase)
- HINT1 (histidine triad nucleotide binding protein 1)
- HIPK1 (homeodomain interacting protein kinase 1)
- HIPK2 (homeodomain interacting protein kinase 2)
- MNDA (myeloid cell nuclear differentiation antigen)
- MSH2 (mutS homolog 2)
- MYBBP1A (MYB binding protein 1a)
- NUPR1 (nuclear protein 1, transcriptional regulator)
- PDK2 (pyruvate dehydrogenase kinase 2)
- PERP (p53 apoptosis effector related to PMP22)
- PGAP2 (post-GPI attachment to proteins 2)
- PHLDA3 (pleckstrin homology like domain family A member 3)
- PMAIP1 (phorbol-12-myristate-13-acetate-induced protein 1)
- PML (PML nuclear body scaffold)
- PPP1R13B (protein phosphatase 1 regulatory subunit 13B)
- PPP2R5C (protein phosphatase 2 regulatory subunit B'gamma)
- PYCARD (PYD and CARD domain containing)
- PYHIN1 (pyrin and HIN domain family member 1)
- RPS27L (ribosomal protein S27 like)
- RRP8 (ribosomal RNA processing 8)
- SHISA5 (shisa family member 5)
- SIRT1 (sirtuin 1)
- SNW1 (SNW domain containing 1)
- STK11 (serine/threonine kinase 11)
- TMEM109 (transmembrane protein 109)
- TOPORS (TOP1 binding arginine/serine rich protein, E3 ubiquitin ligase)
- TP53 (tumor protein p53)
- TP53BP2 (tumor protein p53 binding protein 2)
- TP63 (tumor protein p63)
- TP73 (tumor protein p73)
- USP28 (ubiquitin specific peptidase 28)
- WWOX (WW domain containing oxidoreductase)
- ZMAT1 (zinc finger matrin-type 1)
- ZMAT3 (zinc finger matrin-type 3)
- ZMAT4 (zinc finger matrin-type 4)
- ZNF346 (zinc finger protein 346)
- ZNF385B (zinc finger protein 385B)
- ZNF385C (zinc finger protein 385C)

Study: PMC7672319
